Disease: immunodeficiency 69
Species: Xenopus tropicalis
Database: Alliance of Genome Resources disease annotations
Description: A T cell and NK cell immunodeficiency characterized by increased susceptibility to disseminated mycobacterial infection and failure of T and NK cells to produce gamma-interferon when stimulated in vitro that has material basis in homozygous or compound heterozygous mutation in the IFNG gene on chromosome 12q15.
Identifier: DOID:0112006
Synonyms: IFNG deficiency, autosomal recessive; IMD69; immunodeficiency 69, mycobacteriosis; immunodeficiency 69, mycobacteriosis, autosomal recessive
Parent terms: is a autosomal recessive disease; is a T cell and NK cell immunodeficiency; is a Nontuberculous Mycobacterium Infections
Evidence codes: IEA electronic annotation

Associated genes (1):
- ifng (interferon gamma): implicated via orthology, IEA based on IFNG (Hsa)
